Organism: Homo sapiens
Source: TISSUES (Jensen lab), knowledge channel; confidence from 1 to 5
Aspect: BrendaTissueOBO

Genes annotated directly (1):
- AKAP9 (A-kinase anchoring protein 9): confidence 4, UniProtKB-RC

Term: gastric gland
Any of various glands in the walls of the stomach that secrete gastric juice.
Identifier: BTO:0000503
Parent terms: part of gastric mucosa
Child terms with annotated genes: oxyntic cell (1)
